Organism: Homo sapiens
Source: Enrichr library Rummagene signatures
Set type: gene sets mined from supplementary tables of open-access papers
Resource: https://rummagene.com/

Labelled down (58):
ABTB2 ALG13 ANKRD1 ANKRD23 BIK BMP2K BMPER CCNE2 CD163 CEMIP CHAF1A COMMD5 DNAAF19 EPHA2 ERI1 ERN1 FICD FZD1 GJB2 GPR137C HARBI1 HAS2 HASPIN ID3 KCMF1
LCMT2 LHX4 MAP3K5 METTL2A METTL2B MPHOSPH10 MTFR2 MYO5B NECTIN1 NEURL4 NFKBIZ NKX3-1 NLK NOM1 PACRG PCBP4 PPM1A PPP1R15B PRKCD PTPRE RASD1 RHOB RIMKLB SGK1 SH3RF1
SMAD3 SMAD6 SOCS4 SRSF3 TMEM138 TRIM36 WNT7B ZNF205

Gene list: PMC7018718-41598 2020 59340 MOESM1 ESM.xlsx-Decreased-M231-MCF7-overlap-down
Study: PMC7018718
